Disease: Bunyaviridae Infections
Species: Rattus norvegicus
Database: Rat Genome Database disease ontology annotations
Description: Virus diseases caused by the BUNYAVIRIDAE.
Identifier: DOID:9004137
Synonyms: Bunyaviridae Infection; Bunyavirus Infection; Bunyavirus Infections
Parent terms: is a RNA Virus Infections
Child terms with annotated genes: Oropouche fever (1); Crimean-Congo hemorrhagic fever (1); Hantavirus Infections (11)
Evidence codes: ISO sequence orthology

Genes annotated directly (1):
- Stat2 (signal transducer and activator of transcription 2): exacerbates, ISO PMID:30814285

Further genes annotated to more specific terms (13):
- Alb (albumin)
- Apoc3 (apolipoprotein C3)
- Cd163 (CD163 molecule)
- Foxp3 (forkhead box P3)
- Ifna1 (interferon, alpha 1)
- Ifng (interferon gamma)
- Il1rl1 (interleukin 1 receptor-like 1)
- Il2ra (interleukin 2 receptor subunit alpha)
- Il33 (interleukin 33)
- Irf5 (interferon regulatory factor 5)
- Itgb3 (integrin subunit beta 3)
- Mki67 (marker of proliferation Ki-67)
- RT1-Db1 (RT1 class II, locus Db1)
